# BBS1

Organism: Homo sapiens
Source: miEAA, miRTarBase mature

microRNAs (11):
hsa-miR-1229-5p, hsa-miR-134-5p, hsa-miR-197-5p, hsa-miR-203b-3p, hsa-miR-3118, hsa-miR-3132, hsa-miR-3692-5p, hsa-miR-4731-5p, hsa-miR-5002-3p, hsa-miR-5589-5p, hsa-miR-6861-5p
